GO term: negative regulation of vascular associated smooth muscle cell proliferation
Species: Macaca mulatta
Database: Gene Ontology annotations
Description: Any process that stops, prevents or reduces the frequency, rate or extent of vascular smooth muscle cell proliferation.
Identifier: GO:1904706
Synonyms: down regulation of vascular smooth muscle cell proliferation; down regulation of VSMC proliferation; down-regulation of vascular smooth muscle cell proliferation; down-regulation of VSMC proliferation; downregulation of vascular smooth muscle cell proliferation; downregulation of VSMC proliferation
Parent terms: is a negative regulation of smooth muscle cell proliferation; is a regulation of vascular associated smooth muscle cell proliferation
Regulates: negatively regulates vascular associated smooth muscle cell proliferation
Aspect: biological process
Evidence codes: IEA electronic annotation; ISS sequence or structural similarity

Genes annotated directly (1):
- ADIPOQ (adiponectin, C1Q and collagen domain containing): involved in, IEA; ISS

Genes annotated directly: involved in, IEA (12):
- CDKN1A (cyclin dependent kinase inhibitor 1A)
- CDKN1B (cyclin dependent kinase inhibitor 1B)
- CNN1 (calponin 1)
- EFEMP2 (EGF containing fibulin extracellular matrix protein 2)
- GPER1 (G protein-coupled estrogen receptor 1)
- IL10 (interleukin 10)
- MEF2C (myocyte enhancer factor 2C)
- MYOCD (myocardin)
- PDCD4 (programmed cell death 4)
- PRKG1 (protein kinase cGMP-dependent 1)
- SOD2 (superoxide dismutase 2)
- TGFB3 (transforming growth factor beta 3)
